Organism: Gallus gallus
Source: Gene Ontology annotations
Aspect: cellular component
Evidence codes: IEA electronic annotation

Genes annotated directly: part of, IEA (4):
PATJ, CRB2, MPDZ, CRB1

GO term: subapical complex
The most apical region of the lateral plasma membrane of an invertebrate epithelial cell. The subapical complex lies above the zonula adherens and the septate junction, and is comparable to the position of the tight junction of vertebrate cells.
Identifier: GO:0035003
Parent terms: is a plasma membrane protein complex; part of apical junction complex
